STRC (Homo sapiens): relations recorded in MSigDB transcription factor motif sets

STRC has its expression controlled by CBFA2T2; CBFA2T3; RUNX1; STAT6; TCF3; ZEB1.